Organism: Rattus norvegicus
Source: miEAA, GO Annotations indirect mature

microRNAs (1):
rno-miR-29a-3p

microRNA set: positive regulation of stem cell population maintenance (GO:1902459)
